Skin Inflammation MP:0004947
Mus musculus, Enrichr library MGI Mammalian Phenotype Level 4 2024

Set type: genes associated with a phenotype
Resource: http://www.informatics.jax.org/

Genes (39):
- Foxp3 (forkhead box P3)
- Il17ra (interleukin 17 receptor A)
- Tnf (tumor necrosis factor)
- Gsdma (gasdermin A)
- Scarf1 (scavenger receptor class F, member 1)
- Col17a1 (collagen, type XVII, alpha 1)
- Scara5 (scavenger receptor class A, member 5)
- Krt76 (keratin 76)
- Krt2 (keratin 2)
- Socs1 (suppressor of cytokine signaling 1)
- Ikbkg (inhibitor of kappaB kinase gamma)
- Ptpn6 (protein tyrosine phosphatase, non-receptor type 6)
- Trex1 (three prime repair exonuclease 1)
- THUMPD3-AS1
- Mefv (Mediterranean fever)
- Mta2 (metastasis-associated gene family, member 2)
- Cd109 (CD109 antigen)
- Relb (Relb proto-oncogene, NFKB subunit)
- Tgfb1 (transforming growth factor, beta 1)
- Chuk (conserved helix-loop-helix ubiquitous kinase)
- Wdr1 (WD repeat domain 1)
- Jak1 (Janus kinase 1)
- Nos2 (nitric oxide synthase 2, inducible)
- Aldh18a1 (aldehyde dehydrogenase 18 family, member A1)
- Tbk1 (TANK-binding kinase 1)
- Tax1bp1 (Tax1 (human T cell leukemia virus type I) binding protein 1)
- Nfkbiz (nuclear factor of kappa light polypeptide gene enhancer in B cells inhibitor, zeta)
- Stat6 (signal transducer and activator of transcription 6)
- Sharpin (SHANK-associated RH domain interacting protein)
- Card14 (caspase recruitment domain family, member 14)
- Adam17 (a disintegrin and metallopeptidase domain 17)
- Col3a1 (collagen, type III, alpha 1)
- Tmem79 (transmembrane protein 79)
- Ifih1 (interferon induced with helicase C domain 1)
- Acer1 (alkaline ceramidase 1)
- Gba1 (glucosylceramidase beta 1)
- Ppard (peroxisome proliferator activator receptor delta)
- Psmb10 (proteasome (prosome, macropain) subunit, beta type 10)
- Il1rn (interleukin 1 receptor antagonist)
